# Exhausted CD8+ T cell, Lung, Lung Adenocarcinoma

Organism: Homo sapiens
Source: CellMarker 2.0
Tissue: Lung
Condition: Lung Adenocarcinoma

Marker genes (5):
- TIGIT (T cell immunoreceptor with Ig and ITIM domains): experiment (PMID 35184398)
- GZMK (granzyme K): experiment (PMID 35184398)
- BTLA (B and T lymphocyte associated): experiment (PMID 35184398)
- NKG7 (natural killer cell granule protein 7): experiment (PMID 35184398)
- LAG3 (lymphocyte activating 3): experiment (PMID 35184398)

Cell Ontology: CL:0000625
Papers: Single-cell RNA sequencing reveals the multi-cellular ecosystem in different radiological components of pulmonary part-solid nodules. Clinical and translational medicine 2022 (PMID 35184398)
